C19orf38 (Homo sapiens): relations recorded in curated interaction databases

C19orf38 interacts with ABCB8 (BioGRID) [PMID 33961781]; ALKBH7 (BioGRID) [PMID 33961781]; ATP2B2 (BioGRID) [PMID 33961781]; ATP2B4 (BioGRID) [PMID 33961781]; CAMK1 (BioGRID) [PMID 33961781]; CCNY (BioGRID) [PMID 33961781]; CCNYL1 (BioGRID) [PMID 33961781]; CFTR (IntAct) [PMID 35156780]; CIP2A (BioGRID) [PMID 33961781]; CKAP5 (BioGRID) [PMID 33961781]; CYFIP2 (BioGRID) [PMID 33961781]; DEPDC1 (BioGRID) [PMID 33961781]; DIAPH3 (BioGRID) [PMID 33961781]; DNAAF5 (BioGRID) [PMID 33961781]; DNAJC5 (BioGRID) [PMID 33961781]; DPH1 (BioGRID) [PMID 33961781]; DYNC2H1 (BioGRID) [PMID 33961781]; GPRC5B (BioGRID) [PMID 33961781]; GSDME (BioGRID) [PMID 33961781]; HEATR3 (BioGRID) [PMID 33961781]; HIP1R (BioGRID) [PMID 33961781]; INTS2 (BioGRID) [PMID 33961781]; INTS4 (BioGRID) [PMID 33961781]; ITPRIPL1 (BioGRID) [PMID 33961781]; KIDINS220 (BioGRID) [PMID 33961781].
C19orf38 interacts with KIF14 (BioGRID) [PMID 33961781]; KRTAP1-1 (IntAct/BioGRID) [PMID 32296183]; LTN1 (BioGRID) [PMID 33961781]; MAD2L2 (BioGRID) [PMID 33961781]; MON2 (BioGRID) [PMID 33961781]; MT-CO1 (BioGRID) [PMID 33961781]; NCAPD3 (BioGRID) [PMID 33961781]; NCAPG (BioGRID) [PMID 33961781]; NCAPG2 (BioGRID) [PMID 33961781]; NCAPH2 (BioGRID) [PMID 33961781]; NF1 (BioGRID) [PMID 33961781]; NLRX1 (BioGRID) [PMID 33961781]; NR2F2 (BioGRID) [PMID 33961781]; NUP85 (BioGRID) [PMID 33961781]; OCLN (BioGRID) [PMID 33961781]; OMA1 (BioGRID) [PMID 33961781]; ORC5 (BioGRID) [PMID 33961781]; PDS5A (BioGRID) [PMID 33961781]; PDS5B (BioGRID) [PMID 33961781]; PLAAT1 (BioGRID) [PMID 33961781]; PRKDC (BioGRID) [PMID 33961781]; PRMT9 (BioGRID) [PMID 33961781]; PRORP (BioGRID) [PMID 33961781]; RABGAP1 (BioGRID) [PMID 33961781]; RABGAP1L (BioGRID) [PMID 33961781].
C19orf38 interacts with RNF213 (BioGRID) [PMID 33961781]; RPS6KA5 (BioGRID) [PMID 33961781]; RRP1 (BioGRID) [PMID 33961781]; SAAL1 (BioGRID) [PMID 33961781]; SETX (BioGRID) [PMID 33961781]; SLC39A3 (BioGRID) [PMID 33961781]; SLC7A2 (BioGRID) [PMID 33961781]; SLC7A3 (BioGRID) [PMID 33961781]; SMC2 (BioGRID) [PMID 33961781]; SNF8 (BioGRID) [PMID 33961781]; STK17B (BioGRID) [PMID 33961781]; TBC1D17 (BioGRID) [PMID 33961781]; TBC1D9 (BioGRID) [PMID 33961781]; TBC1D9B (BioGRID) [PMID 33961781]; THADA (BioGRID) [PMID 33961781]; TMEM120B (BioGRID) [PMID 33961781]; TMEM183A (BioGRID) [PMID 33961781]; TNPO2 (BioGRID) [PMID 33961781]; TNPO3 (BioGRID) [PMID 33961781]; TTPAL (BioGRID) [PMID 33961781]; TTYH3 (BioGRID) [PMID 33961781]; TUBGCP3 (BioGRID) [PMID 33961781]; TYK2 (BioGRID) [PMID 33961781]; UBE3C (BioGRID) [PMID 33961781]; UBE4A (BioGRID) [PMID 33961781].
C19orf38 interacts with USP24 (BioGRID) [PMID 33961781]; VPS8 (BioGRID) [PMID 33961781]; XPO4 (BioGRID) [PMID 33961781]; XPO5 (BioGRID) [PMID 33961781]; XPR1 (BioGRID) [PMID 33961781]; YIF1A (BioGRID) [PMID 33961781]; ZDHHC18 (BioGRID) [PMID 33961781].